StemCell_Matar04_45genes
Homo sapiens, GeneSigDB

Table 6. Genes differentially expressed in A431 cells treated with gefitinib or cetuximab Note. This table includes the genes that were differentially expressed in A431 cells treated with gefitinib or cetuximab. The genes were considered differentially expressed if they had an unadjusted P value of ?0.03 (t test).

Tissue: Stem Cell
Study organism: Human
Platform: Custom cDNA Array
Source paper: PMID 15475436, Table61

Genes (34):
JAK1, PTPN6, MFAP1, ITM2B, SMARCA5, CDK7, NTRK2, HOXC10, PLAU, PIK3CD, E2F5, CSF1, RECQL, TLN1, CAPZA2, PSMD10, PPP1CC, ZNF212, HOXD8, HSPB2, ENG, CLU, MCM5, RRN3, GSTP1,
TRAF3, PSMC6, COL4A1, NET1, ENO1, IGHG3, TDG, EIF4A2, OAT
